Organism: Homo sapiens
Source: Enrichr library Rummagene signatures
Set type: gene sets mined from supplementary tables of open-access papers
Resource: https://rummagene.com/

Labelled up (22):
- PPY (pancreatic polypeptide)
- CXCL11 (C-X-C motif chemokine ligand 11)
- DRD2 (dopamine receptor D2)
- HCAR3 (hydroxycarboxylic acid receptor 3)
- CXCR1 (C-X-C motif chemokine receptor 1)
- GNAT3 (G protein subunit alpha transducin 3)
- HCAR2 (hydroxycarboxylic acid receptor 2)
- PTGER3 (prostaglandin E receptor 3)
- HTR1B (5-hydroxytryptamine receptor 1B)
- OPRD1 (opioid receptor delta 1)
- CXCL5 (C-X-C motif chemokine ligand 5)
- SSTR1 (somatostatin receptor 1)
- CX3CR1 (C-X3-C motif chemokine receptor 1)
- SUCNR1 (succinate receptor 1)
- CXCL6 (C-X-C motif chemokine ligand 6)
- C3 (complement C3)
- GRM8 (glutamate metabotropic receptor 8)
- GNGT1 (G protein subunit gamma transducin 1)
- CXCL1 (C-X-C motif chemokine ligand 1)
- CXCL2 (C-X-C motif chemokine ligand 2)
- CXCL3 (C-X-C motif chemokine ligand 3)
- HTR1D (5-hydroxytryptamine receptor 1D)

Gene set: PMC8241782-ijmsv18p3026.nxml--Hub-genes 15 Up-Regulate
Study: PMC8241782
